Disease: Reflex, Gag, Decreased
Species: Homo sapiens
Database: DisGeNET, curated associations
UMLS: C0751476
Class: Finding

Associated genes (5):
- ABAT (4-aminobutyrate aminotransferase): score 0.30; CTD; 1 papers
- CHRNB2 (cholinergic receptor nicotinic beta 2 subunit): score 0.30; CTD; 1 papers
- PMP22 (peripheral myelin protein 22): score 0.30; CTD; 1 papers
- ATXN7 (ataxin 7): score 0.30; CTD; 1 papers
- TTPA (alpha tocopherol transfer protein): score 0.30; CTD; 1 papers
